# decreased distance travelled by the spindle pole body during horsetail movement

Organism: Schizosaccharomyces pombe
Source: PomBase single-locus phenotype annotations

A cellular process phenotype in which the total distance travelled by the SPB during horsetail movement is decreased. Horsetail movement is the oscillatory movement of the nucleus that takes place during meiotic prophase I. PMID:24954111

Genes whose perturbation gives this phenotype (3):
- bqt2 (bouquet formation protein Bqt2): bqt2delta (deletion, microscopy) PMID:24954111
- mcp6 (horsetail movement protein Hrs1/Mcp6): mcp6delta (deletion, microscopy) PMID:24954111
- dhc1 (dynein heavy chain, minus-end directed microtubule motor Dhc1): dhc1delta (deletion, microscopy) PMID:24954111

Identifier: FYPO:0004605
Parent terms: is a abnormal horsetail movement
